Disease: autosomal recessive intellectual developmental disorder 54
Species: Rattus norvegicus
Database: Alliance of Genome Resources disease annotations
Description: An autosomal recessive intellectual developmental disorder that has material basis in homozygous mutation in the TNIK gene on chromosome 3q26.
Identifier: DOID:0081216
Synonyms: intellectual developmental disorder 54; INTELLECTUAL DISABILITY, AUTOSOMAL RECESSIVE 54; Mental Retardation, Autosomal Recessive 54; MRT54; TNIK-RELATED CONDITION; TNK1-RELATED CONDITION
Parent terms: is a autosomal recessive intellectual developmental disorder
Evidence codes: IEA electronic annotation

Associated genes (1):
- Tnik (TRAF2 and NCK interacting kinase): implicated via orthology, IEA based on TNIK (Hsa)
